Ribosomal 45S RNA clusters (RNR)
Homo sapiens, HGNC gene groups

The genes encoding the rRNA components of the ribosome are organized as tandem rDNA repeating units, designated RNR1 through RNR5, in the p12 region of chromosomes 13, 14, 15, 21 and 22. Each rDNA unit encodes a 45S rRNA which serves as the precursor for an 18S, 5.8S and 28S rRNA. The number of rDNA repeating units varies between individuals and from chromosome to chromosome, although usually 30 to 40 repeats are found on each chromosome. [Note that the clusters are extremely difficult to sequence and are therefore not represented on the reference genome assembly. This is why the chromosomal location for each cluster includes the term 'not on reference assembly'] References: PMID:18025267.

Identifier: HGNC group 1381
Parent terms: subgroup of Cytoplasmic ribosomal RNAs
Child terms with annotated genes: 45S pre-ribosomal RNAs (RNA45S) (20)

Members (5):
RNR1, RNR2, RNR3, RNR4, RNR5

Further genes annotated to more specific terms (20):
RNA18S4 RNA5-8S5 RNA45S1 RNA5-8S1 RNA45S2 RNA18S5 RNA18S1 RNA28S3 RNA5-8S4 RNA5-8S2 RNA45S4 RNA28S2 RNA45S3 RNA28S1 RNA28S5 RNA5-8S3 RNA45S5 RNA18S2 RNA18S3 RNA28S4
